Organism: Bos taurus
Source: Gene Ontology annotations
Aspect: biological process
Evidence codes: IEA electronic annotation; ISS sequence or structural similarity

Genes annotated directly (3):
- PPM1F (protein phosphatase, Mg2+/Mn2+ dependent 1F): involved in, ISS; IEA
- WFS1 (wolframin ER transmembrane glycoprotein): involved in, IEA
- ZPR1 (ZPR1 zinc finger): involved in, ISS

Further genes annotated to more specific terms (82):
A0AAF6ZDH4, AGR2, EDN1, EXOSC9, CXCL16, ADAM17, MTPN, ISLR, STAT5B, ZFYVE27, ZFPM2, EXOSC4, STAT5A, EXOSC2, RIMS1, JUP, MEGF8, SMO, YAP1, PPIB, FGF2, TBX20, IGF1, PPARD, EIF4G2,
ISLR2, UNC13A, EFNA5, BMP10, SFN, DDX49, POU4F2, ERBB2, MMP14, RPTOR, SLC25A33, TBX2, CEP43, GHR, CPNE9, DLL1, VIM, SMAD7, LEP, ZP3, DSCAM, DERL2, PROX1, SDCBP, PSMD10,
SEMA4D, EIF4G1, MAP3K13, CIB1, GHRHR, ARMC12, AKT1, MYOD1, NEDD4L, HYAL1, BMPR2, SYT3, SUPV3L1, HDGFL2, ADAM10, SLC44A4, TRIM32, NOTCH1, CDH2, SEMA7A, ACTN3, NCBP1, MEF2C, MUL1, TWF2,
PLS1, EGFR, CDKN2AIP, ZNF639, CAPN3, CSNK2A1, ITSN2

GO term: positive regulation of growth
Any process that activates or increases the rate or extent of growth, the increase in size or mass of all or part of an organism.
Identifier: GO:0045927
Synonyms: up regulation of growth; up-regulation of growth; upregulation of growth
Parent terms: is a regulation of growth; is a positive regulation of biological process
Regulates: positively regulates growth
Child terms with annotated genes: positive regulation of cell growth (59); positive regulation of developmental growth (49)
